BL2150 (TPR)
Homo sapiens, Harmonizome dataset NURSA Protein Complexes

Set type: protein complex
Association: protein-protein complex associations by identification of protein in complex recovered using IP-MS
Measurement: protein complex by immuno-precipitation followed by mass spectrometry

Genes (63):
- ACTC1 (actin alpha cardiac muscle 1)
- ARFGAP2 (ARF GTPase activating protein 2)
- B2M (beta-2-microglobulin)
- CCDC170 (coiled-coil domain containing 170)
- DDB1 (damage specific DNA binding protein 1)
- DDX17 (DEAD-box helicase 17)
- DNAJC16 (DnaJ heat shock protein family (Hsp40) member C16)
- DYNC1H1 (dynein cytoplasmic 1 heavy chain 1)
- EIF4A1 (eukaryotic translation initiation factor 4A1)
- ENO1 (enolase 1)
- ENO3 (enolase 3)
- EPB41L4A (erythrocyte membrane protein band 4.1 like 4A)
- FHL3 (four and a half LIM domains 3)
- FLNA (filamin A)
- FOXP4 (forkhead box P4)
- FSTL5 (follistatin like 5)
- GAPDH (glyceraldehyde-3-phosphate dehydrogenase)
- H2AZ2 (H2A.Z variant histone 2)
- HNRNPA1 (heterogeneous nuclear ribonucleoprotein A1)
- HNRNPA1L2 (heterogeneous nuclear ribonucleoprotein A1 like 2)
- HNRNPAB (heterogeneous nuclear ribonucleoprotein A/B)
- HNRNPC (heterogeneous nuclear ribonucleoprotein C)
- HNRNPK (heterogeneous nuclear ribonucleoprotein K)
- HSPA1L (heat shock protein family A (Hsp70) member 1 like)
- HSPA5 (heat shock protein family A (Hsp70) member 5)
- HSPA6 (heat shock protein family A (Hsp70) member 6)
- HSPA8 (heat shock protein family A (Hsp70) member 8)
- HSPA9 (heat shock protein family A (Hsp70) member 9)
- HSPB1 (heat shock protein family B (small) member 1)
- HSPD1 (heat shock protein family D (Hsp60) member 1)
- LCN1 (lipocalin 1)
- LMNA (lamin A/C)
- MAD1L1 (mitotic arrest deficient 1 like 1)
- MATR3 (matrin 3)
- NEDD1 (NEDD1 gamma-tubulin ring complex targeting factor)
- NFATC2IP (nuclear factor of activated T cells 2 interacting protein)
- NONO (non-POU domain containing octamer binding)
- NPM1 (nucleophosmin 1)
- NUMA1 (nuclear mitotic apparatus protein 1)
- PCBP2 (poly(rC) binding protein 2)
- PRR4 (proline rich 4)
- RANGAP1 (Ran GTPase activating protein 1)
- RIF1 (replication timing regulatory factor 1)
- SCYL1 (SCY1 like pseudokinase 1)
- SFPQ (splicing factor proline and glutamine rich)
- SMARCC2 (SWI/SNF related BAF chromatin remodeling complex subunit C2)
- SNRNP200 (small nuclear ribonucleoprotein U5 subunit 200)
- SNRPD1 (small nuclear ribonucleoprotein D1 polypeptide)
- SNRPD3 (small nuclear ribonucleoprotein D3 polypeptide)
- SPECC1 (sperm antigen with calponin homology and coiled-coil domains 1)
- SPTAN1 (spectrin alpha, non-erythrocytic 1)
- SPTBN1 (spectrin beta, non-erythrocytic 1)
- TARDBP (TAR DNA binding protein)
- TOP2A (DNA topoisomerase II alpha)
- TPR (translocated promoter region, nuclear basket protein)
- TUBA1B (tubulin alpha 1b)
- TUBA3C (tubulin alpha 3c)
- TUBB (tubulin beta class I)
- TUBB3 (tubulin beta 3 class III)
- TUBGCP2 (tubulin gamma complex component 2)
- UBC (ubiquitin C)
- ZBTB40 (zinc finger and BTB domain containing 40)
- ZC3HC1 (zinc finger C3HC-type containing 1)
